Organism: Homo sapiens
Source: Probes & Drugs

Targets (13):
- CYP2D6 (cytochrome P450 family 2 subfamily D member 6 (gene/pseudogene)): biochemical pActivity 4.8
- ALDH1A1 (aldehyde dehydrogenase 1 family member A1): biochemical pActivity 4.55
- CYP3A4 (cytochrome P450 family 3 subfamily A member 4): biochemical pActivity 5.5
- RORC (RAR related orphan receptor C): biochemical pActivity 4.8
- GAA (alpha glucosidase): biochemical pActivity 4.53
- CYP2C19 (cytochrome P450 family 2 subfamily C member 19): biochemical pActivity 4.9
- MAPT (microtubule associated protein tau): biochemical pActivity 4.85
- CYP2C9 (cytochrome P450 family 2 subfamily C member 9): biochemical pActivity 5.1
- KDM4E (lysine demethylase 4E): biochemical pActivity 4.5
- HPGD (15-hydroxyprostaglandin dehydrogenase): biochemical pActivity 4.45
- GLA (galactosidase alpha): biochemical pActivity 4.5
- NPSR1 (neuropeptide S receptor 1): biochemical pActivity 4.9
- CYP1A2 (cytochrome P450 family 1 subfamily A member 2): biochemical pActivity 5.35

Compound: PD229242
